liver development
Danio rerio, Gene Ontology annotations

The process whose specific outcome is the progression of the liver over time, from its formation to the mature structure. The liver is an exocrine gland which secretes bile and functions in metabolism of protein and carbohydrate and fat, synthesizes substances involved in the clotting of the blood, synthesizes vitamin A, detoxifies poisonous substances, stores glycogen, and breaks down worn-out erythrocytes.

Identifier: GO:0001889
Parent terms: is a gland development; part of hepaticobiliary system development
Child terms with annotated genes: intrahepatic bile duct development (13); hepatoblast differentiation (1); hepatocyte differentiation (5); determination of liver left/right asymmetry (18); liver morphogenesis (4); liver regeneration (3)
Aspect: biological process
Evidence codes: IBA biological aspect of ancestor; IEA electronic annotation; IGI genetic interaction; IMP mutant phenotype

Genes annotated directly (62):
- acvr1l (activin A receptor, type 1 like): acts upstream of or within, IMP PMID:17507405
- aldh8a1 (aldehyde dehydrogenase 8 family, member A1): acts upstream of or within, IMP PMID:22982668
- angptl3 (angiopoietin like 3): acts upstream of or within, IMP PMID:24685482
- ap2m1a (adaptor related protein complex 2 subunit mu 1a): acts upstream of or within, IMP PMID:41327404
- apc (APC regulator of WNT signaling pathway): acts upstream of or within, IGI with ZFIN:ZDB-GENO-050914-1, ZFIN:ZDB-MRPHLNO-051024-1 PMID:18585699; IGI with ZFIN:ZDB-GENO-090130-4, ZFIN:ZDB-MRPHLNO-051024-1 PMID:18585699; IMP PMID:18585699
- bms1 (BMS1 ribosome biogenesis factor): acts upstream of or within, IMP PMID:23021545
- celf1 (cugbp, Elav-like family member 1): involved in, IMP PMID:24005864
- ctnnb1 (catenin beta 1): acts upstream of or within, IGI with ZFIN:ZDB-GENO-050914-1, ZFIN:ZDB-MRPHLNO-051024-1 PMID:18585699; IGI with ZFIN:ZDB-GENO-090130-4, ZFIN:ZDB-MRPHLNO-051024-1 PMID:18585699
- dnmt1 (DNA methyltransferase 1): acts upstream of or within, IGI with uhrf1 PMID:25564650; IMP PMID:25886310
- eed (embryonic ectoderm development): acts upstream of or within, IMP PMID:34831364
- eif3i (eukaryotic translation initiation factor 3, subunit I): acts upstream of or within, IMP PMID:25147179
- epcam (epithelial cell adhesion molecule): acts upstream of or within, IGI with ZFIN:ZDB-GENO-111223-13, ZFIN:ZDB-MRPHLNO-130430-1 PMID:23484855; IGI with ZFIN:ZDB-MRPHLNO-060824-3 PMID:23484855; IGI with ZFIN:ZDB-MRPHLNO-100308-1 PMID:23484855; IMP PMID:23484855
- esr2b (estrogen receptor 2b): acts upstream of or within, IMP PMID:32060934
- fads2 (fatty acid desaturase 2): acts upstream of or within, IMP PMID:23813869
- fgfr1a (fibroblast growth factor receptor 1a): acts upstream of or within, IMP PMID:17507405 | involved in, IEA
- fgfr2 (fibroblast growth factor receptor 2): involved in, IEA
- fgl1b (fibrinogen like 1B): acts upstream of or within, IMP PMID:26047702
- fzd5 (frizzled class receptor 5): acts upstream of or within, IGI with ZFIN:ZDB-GENO-100709-5, ZFIN:ZDB-MRPHLNO-060705-6 PMID:21771809; IGI with ZFIN:ZDB-GENO-110916-2, ZFIN:ZDB-MRPHLNO-060705-6 PMID:21771809; IGI with ZFIN:ZDB-MRPHLNO-060705-6, ZFIN:ZDB-MRPHLNO-110916-6 PMID:21771809
- hdac1 (histone deacetylase 1): acts upstream of or within, IMP PMID:18687323
- hdac3 (histone deacetylase 3): acts upstream of or within, IMP PMID:18367159
- hhex (hematopoietically expressed homeobox): acts upstream of or within, IMP PMID:12633865 | involved in, IMP PMID:11477693
- hnf1ba (HNF1 homeobox Ba): acts upstream of or within, IMP PMID:18635606; IGI with ZFIN:ZDB-GENO-130823-13 PMID:23720049 | involved in, IEA
- hnf1bb (HNF1 homeobox Bb): involved in, IEA
- irf2bp2a (interferon regulatory factor 2 binding protein 2a): acts upstream of or within, IMP PMID:35688336
- jag1b (jagged canonical Notch ligand 1b): acts upstream of or within, IGI with jag2b PMID:15509774
- klf6a (KLF transcription factor 6a): acts upstream of or within, IMP PMID:20430021
- lars1b (leucyl-tRNA synthetase 1b): acts upstream of or within, IMP PMID:33863987; IMP PMID:38807157
- leg1.1 (liver-enriched gene 1, tandem duplicate 1): acts upstream of or within, IMP PMID:16631158; IMP PMID:21857963
- leg1.2 (liver-enriched gene 1, tandem duplicate 2): acts upstream of or within, IMP PMID:21857963
- lrp5 (low density lipoprotein receptor-related protein 5): acts upstream of or within, IGI with ZFIN:ZDB-GENO-140424-7 PMID:23484855; IGI with ZFIN:ZDB-MRPHLNO-060824-3 PMID:23484855; IMP PMID:23484855
- mapk10 (mitogen-activated protein kinase 10): acts upstream of or within, IMP PMID:23813869
- mbtps1 (membrane-bound transcription factor peptidase, site 1): acts upstream of or within, IMP PMID:21538441
- mpv17 (mitochondrial inner membrane protein MPV17): acts upstream of or within, IMP PMID:34537814
- nol9 (nucleolar protein 9): acts upstream of or within, IMP PMID:26624285
- nos1 (nitric oxide synthase 1 (neuronal)): acts upstream of or within, IMP PMID:24388745
- notch2 (notch receptor 2): acts upstream of or within, IGI with notch3 PMID:15509774; IGI with jag2b PMID:15509774
- nr5a2 (nuclear receptor subfamily 5, group A, member 2): acts upstream of or within, IMP PMID:27474396; IMP PMID:28642062
- nup54 (nucleoporin 54): acts upstream of or within, IMP PMID:25605329
- nup62l (nucleoporin 62 like): acts upstream of or within, IMP PMID:25605329
- onecut3a (one cut homeobox 3a): acts upstream of or within, IMP PMID:18095340
- pkd1a (polycystic kidney disease 1a): acts upstream of or within, IMP PMID:23668934
- ppm1kb (protein phosphatase, Mg2+/Mn2+ dependent 1Kb): acts upstream of or within, IMP PMID:17374715
- ppp1cb (protein phosphatase 1, catalytic subunit, beta isozyme): acts upstream of or within, IMP PMID:18776143
- prkcsh (PRKCSH beta subunit of glucosidase II): acts upstream of or within, IMP PMID:23668934 | involved in, IBA
- raraa (retinoic acid receptor, alpha a): acts upstream of or within, IMP PMID:22982668 | involved in, IEA
- rarab (retinoic acid receptor, alpha b): acts upstream of or within, IMP PMID:22982668 | involved in, IEA
- rarga (retinoic acid receptor gamma a): acts upstream of or within, IMP PMID:22982668 | involved in, IEA
- rargb (retinoic acid receptor, gamma b): involved in, IEA
- rbm15 (RNA binding motif protein 15): acts upstream of or within, IMP PMID:32518161
- rnpc3 (RNA-binding region (RNP1, RRM) containing 3): acts upstream of or within, IMP PMID:24516132
- selenoh (selenoprotein H): acts upstream of or within, IMP PMID:27588899
- smc2 (structural maintenance of chromosomes 2): acts upstream of or within, IMP PMID:34572426
- snx7 (sorting nexin 7): acts upstream of or within, IMP PMID:22213104
- supv3l1 (SUV3-like helicase): acts upstream of or within, IMP PMID:22908272
- tbxta (T-box transcription factor Ta): acts upstream of or within, IGI with tbx16 PMID:28658625
- tnfb (tumor necrosis factor b (TNF superfamily, member 2)): acts upstream of or within, IMP PMID:21064033
- trappc11 (trafficking protein particle complex subunit 11): acts upstream of or within, IMP PMID:21538441
- trib1 (tribbles pseudokinase 1): acts upstream of or within, IMP PMID:23813869
- uhrf1 (ubiquitin-like with PHD and ring finger domains 1): acts upstream of or within, IGI with dnmt1 PMID:25564650; IMP PMID:25564650
- wnt2 (wingless-type MMTV integration site family member 2): acts upstream of or within, IGI with ZFIN:ZDB-GENO-100709-5, ZFIN:ZDB-MRPHLNO-110916-6 PMID:21771809; IGI with ZFIN:ZDB-GENO-110916-2, ZFIN:ZDB-MRPHLNO-110916-6 PMID:21771809; IGI with ZFIN:ZDB-MRPHLNO-060705-6, ZFIN:ZDB-MRPHLNO-110916-6 PMID:21771809; IMP PMID:21771809
- yap1 (Yes1 associated transcriptional regulator): acts upstream of or within, IMP PMID:30348863
- zfyve9a (zinc finger, FYVE domain containing 9a): acts upstream of or within, IMP PMID:24307302 | involved in, IBA

Further genes annotated to more specific terms (32):
add3a apela apln aplnra aplnrb arnt2 atp6ap2 cldn15lb ddx20 ddx46 dld dnah7 e2f7 e2f8 foxc1a foxc1b furinb gon4lb gpr22a ilf2 man1a2 myo1d nphp4 odad3 prox1a
septin6 snapc2 snapc4 spaw stat3 telo2 vps33b
